ADAM9
Homo sapiens, miEAA, NPInter mature

microRNAs (201):
hsa-miR-103b, hsa-miR-105-3p, hsa-miR-106a-3p, hsa-miR-106b-3p, hsa-miR-10a-3p, hsa-miR-10b-3p, hsa-miR-1178-3p, hsa-miR-1208, hsa-miR-1244, hsa-miR-1248, hsa-miR-125a-3p, hsa-miR-125b-1-3p, hsa-miR-126-3p, hsa-miR-1264, hsa-miR-127-3p, hsa-miR-1271-5p, hsa-miR-1272, hsa-miR-1275, hsa-miR-128-3p, hsa-miR-1284, hsa-miR-129-2-3p, hsa-miR-1294, hsa-miR-1297, hsa-miR-1299, hsa-miR-1301-3p,
hsa-miR-130a-3p, hsa-miR-1322, hsa-miR-133a-3p, hsa-miR-133b, hsa-miR-135b-3p, hsa-miR-137-3p, hsa-miR-140-3p, hsa-miR-141-3p, hsa-miR-143-3p, hsa-miR-144-3p, hsa-miR-146a-3p, hsa-miR-148a-3p, hsa-miR-153-3p, hsa-miR-15b-3p, hsa-miR-16-1-3p, hsa-miR-16-2-3p, hsa-miR-17-3p, hsa-miR-181a-2-3p, hsa-miR-181a-3p, hsa-miR-181b-5p, hsa-miR-181c-3p, hsa-miR-181d-5p, hsa-miR-182-3p, hsa-miR-188-3p, hsa-miR-195-3p,
hsa-miR-196a-3p, hsa-miR-196b-3p, hsa-miR-1976, hsa-miR-19a-3p, hsa-miR-200a-3p, hsa-miR-202-3p, hsa-miR-2052, hsa-miR-20a-3p, hsa-miR-20b-3p, hsa-miR-2113, hsa-miR-2115-3p, hsa-miR-217-5p, hsa-miR-218-2-3p, hsa-miR-221-3p, hsa-miR-222-3p, hsa-miR-223-3p, hsa-miR-23a-3p, hsa-miR-23b-3p, hsa-miR-26a-2-3p, hsa-miR-26b-3p, hsa-miR-27a-3p, hsa-miR-27b-3p, hsa-miR-297, hsa-miR-29a-3p, hsa-miR-29b-2-5p,
hsa-miR-301a-3p, hsa-miR-301b-3p, hsa-miR-302a-3p, hsa-miR-302b-3p, hsa-miR-302c-3p, hsa-miR-302d-3p, hsa-miR-302e, hsa-miR-302f, hsa-miR-30a-3p, hsa-miR-30b-3p, hsa-miR-30c-1-3p, hsa-miR-30d-3p, hsa-miR-30e-3p, hsa-miR-3129-5p, hsa-miR-3132, hsa-miR-3143, hsa-miR-3145-3p, hsa-miR-3149, hsa-miR-3152-3p, hsa-miR-3154, hsa-miR-3156-5p, hsa-miR-3161, hsa-miR-3174, hsa-miR-3184-5p, hsa-miR-323a-3p,
hsa-miR-331-3p, hsa-miR-338-3p, hsa-miR-33a-3p, hsa-miR-342-3p, hsa-miR-345-5p, hsa-miR-346, hsa-miR-34a-3p, hsa-miR-34c-3p, hsa-miR-367-3p, hsa-miR-370-3p, hsa-miR-372-3p, hsa-miR-373-3p, hsa-miR-376a-3p, hsa-miR-376b-3p, hsa-miR-377-3p, hsa-miR-379-3p, hsa-miR-382-3p, hsa-miR-4252, hsa-miR-4256, hsa-miR-4262, hsa-miR-4263, hsa-miR-4268, hsa-miR-4269, hsa-miR-4292, hsa-miR-4307,
hsa-miR-4308, hsa-miR-4312, hsa-miR-4319, hsa-miR-4324, hsa-miR-4328, hsa-miR-4330, hsa-miR-448, hsa-miR-449a, hsa-miR-449b-3p, hsa-miR-454-3p, hsa-miR-455-3p, hsa-miR-488-3p, hsa-miR-493-3p, hsa-miR-501-3p, hsa-miR-502-3p, hsa-miR-512-3p, hsa-miR-513a-3p, hsa-miR-513b-5p, hsa-miR-513c-5p, hsa-miR-514b-3p, hsa-miR-517-5p, hsa-miR-517b-3p, hsa-miR-517c-3p, hsa-miR-518d-3p, hsa-miR-518e-3p,
hsa-miR-518f-3p, hsa-miR-519a-3p, hsa-miR-519b-3p, hsa-miR-519c-3p, hsa-miR-519d-3p, hsa-miR-520a-3p, hsa-miR-520b-3p, hsa-miR-520c-3p, hsa-miR-520d-3p, hsa-miR-520e-3p, hsa-miR-520f-3p, hsa-miR-520g-3p, hsa-miR-520h, hsa-miR-522-3p, hsa-miR-523-3p, hsa-miR-526a-5p, hsa-miR-526b-3p, hsa-miR-542-3p, hsa-miR-543, hsa-miR-548m, hsa-miR-548n, hsa-miR-548s, hsa-miR-548t-5p, hsa-miR-552-3p, hsa-miR-561-3p,
hsa-miR-573, hsa-miR-578, hsa-miR-579-3p, hsa-miR-581, hsa-miR-590-3p, hsa-miR-609, hsa-miR-626, hsa-miR-633, hsa-miR-643, hsa-miR-646, hsa-miR-647, hsa-miR-659-3p, hsa-miR-664a-3p, hsa-miR-670-3p, hsa-miR-6866-3p, hsa-miR-767-3p, hsa-miR-873-5p, hsa-miR-875-3p, hsa-miR-885-3p, hsa-miR-892a, hsa-miR-921, hsa-miR-93-3p, hsa-miR-939-5p, hsa-miR-944, hsa-miR-96-3p,
hsa-miR-98-5p
